# fast-twitch skeletal muscle fiber contraction

Organism: Macaca mulatta
Source: Gene Ontology annotations
Aspect: biological process
Evidence codes: IBA biological aspect of ancestor

A process in which force is generated within fast-twitch skeletal muscle tissue, resulting in a change in muscle geometry. Force generation involves a chemo-mechanical energy conversion step that is carried out by the actin/myosin complex activity, which generates force through ATP hydrolysis. The fast-twitch skeletal muscle is characterized by fast time parameters, high force development and fatiguability.

Genes annotated directly (1):
- SYNM (synemin): involved in, IBA

Identifier: GO:0031443
Synonyms: fast-twitch skeletal fiber contraction; fast-twitch skeletal fibre contraction; fast-twitch skeletal muscle fibre contraction; fast-twitch skeletal myofiber contraction; fast-twitch skeletal myofibre contraction
Parent terms: is a twitch skeletal muscle contraction
